Organism: Homo sapiens
Source: ChEA3, ARCHS4 co-expression library
Content: the 300 genes whose expression follows the factor's most closely across public RNA-seq samples

Co-expressed genes (300):
MRPL11, NQO1, GSTP1, YIF1A, NME2, PIR, PSMA7, NME1, COX5A, HSD17B10, DYNLRB1, TOMM5, PSMB5, PRDX1, AMBP, PRELID1, C1QBP, POP7, EBP, PSMB1, SLC25A5, PRDX4, SEC13, PDCD5, EIF4EBP1,
RPL15, PPP1CA, MRPL51, PHB1, MITF, NDUFC2, UQCRC1, RANBP1, TMEM177, CKS1B, PSMB2, SNRPB, SNRPD2, CNPY2, MRPL21, CCT3, DTYMK, SNRPD3, APOA2, TM4SF5, ATP5MC1, PSMA4, NHP2, TMEM147, ROMO1,
FUCA2, EIF3I, EIF6, HGD, POLR2F, TUBG1, COCH, PSMB6, MRPS15, PSMB7, ACAT2, ATP5PO, MRPL37, LSM3, PSMD14, CENPW, NDUFB10, GMNN, ILF2, SRM, PHPT1, NR1H4, CHCHD2, CDK2, ETFA,
GLRX3, PMEL, CCDC86, RPS8, SLC51B, CENPN, ALG8, AURKAIP1, SCFD1, SLC45A2, NDUFS8, EMC6, CHCHD4, CCT5, ITPA, MLANA, TBC1D7, TIMM17B, CCT2, MDK, ANAPC11, PSMD4, CNIH4, PRDX3, RAN,
PARK7, CDKN2A, TYRP1, TIMM13, SNRPF, GAL, ADRM1, HOXD13, GGH, NDUFC2-KCTD14, EXOSC3, NDUFAF3, RPUSD3, NDUFS5, TIMCC, GPR143, TMX2, ISL2, PSMD8, NDUFAB1, TOMM22, HDDC2, GCSH, PSMG1, AHCY,
CDK2AP2, MTCH2, BRIX1, TIMM10, TRIB3, TRPM1, TPI1, BOLA3, RCE1, TMEM258, CISD1, ASGR2, PSPH, MRPL22, H2AZ1, MTX1, PSMD11, MRPL55, NDUFB8, STOML2, FEN1, UQCRH, SNRPC, GTF3C6, EEF1E1,
NACA, MRPL12, JAGN1, MDH2, CCT6A, MRPL3, DNAJB11, SAC3D1, ADSL, MIX23, GNG5, SSBP1, PSMB3, THOC3, RPN2, COX6A1, ID3, SNU13, ETFB, ATP5MF, NR0B2, COPRS, BRK1, RPS5, ATP5ME,
PHB2, IFRD2, NDUFB11, RPL36A, MRPS34, ALG3, CCT4, ATP5PB, ECHS1, MRPS7, TXNDC17, CCT7, ARPC1A, ZWINT, BRMS1, BOLA2B, RPL23, LSM4, SNRNP40, RNF181, MRPS26, SNF8, GLMP, MRPL41, SLC25A13,
SNRPA1, NUTF2, GCAT, QPRT, PLA2G12B, NDUFB4, EBNA1BP2, DDT, MYDGF, AURKB, PSMC2, UCHL3, MRPL18, TIMM17A, MPC2, RPL32, CENPM, GADD45GIP1, PUSL1, PQBP1, COXFA4, SSR2, UBE2T, MRPS24, SLC6A15,
MTFP1, GLO1, PIN4, PFDN2, PHACTR1, EMG1, MRPL23, SAE1, GPN3, NUDC, MAD2L1, NPM1, CDC6, CYCS, RBM3, CDC20, HSPE1, COA6, ATP5F1B, RPL26L1, POMP, SNRPG, MRPL15, RUVBL2, COA4,
ECE2, MRPS23, MRPL17, TRIP13, SDHB, RPL18, GGCT, SF3B5, TIMMDC1, MRPL58, BRWD1P1, GCHFR, FUNDC1, NDUFA11, NDUFA6, CHCHD6, TMEM256, CCDC51, MRPL52, RPS15, BIRC7, LSP1P3, PPP1R2P10, PDHA1, ID1,
TFG, SMS, NDUFA9, BAMBI, PGP, PAM16, GEMIN7, GPC3, MRPS21, VDAC2, CDH19, RPLP1, OCA2, MAGOHB, DERA, SMIM20, RUVBL1, TRAPPC2L, NOB1, RAB34, ECH1, MALSU1, TOMM6, LMAN2, COPS6

Transcription factor: ALX1 (ALX homeobox 1)
